Organism: Candida tropicalis MYA-3404
Source: Gene Ontology annotations
Aspect: molecular function
Evidence codes: IEA electronic annotation

Genes annotated directly (1):
- CTRG_04945: enables, IEA

GO term: D-ribulose-phosphate 3-epimerase activity
Catalysis of the reaction: D-ribulose 5-phosphate = D-xylulose 5-phosphate.
Identifier: GO:0004750
Parent terms: is a racemase and epimerase activity, acting on carbohydrates and derivatives
